# hsa-miR-4709-3p

Organism: Homo sapiens
Source: Harmonizome dataset TargetScan Predicted Conserved microRNA Targets
Set type: microRNA
Association: target gene-microRNA associations predicted using conserved miRNA seed sequences
Measurement: association by computational motif search

Genes (305):
NEIL3, PNMA3, SNX4, SKAP2, ZNF239, TRIB2, WDR36, NXPE3, C1QB, FBXO21, ST6GAL2, MAMDC2, NDST3, ELOVL7, FBXW11, HERPUD2, WDR31, SUSD4, KIAA0232, RBAK, ENC1, WFDC6, SPINK8, GOLGA1, VAMP3,
DDIT4L, WDR19, FBXO11, TAFA1, C2orf69, SAMD5, CALM3, EIF4E, POLQ, CLIP3, CR2, CHD3, STMN2, SYPL2, TOMM70, TGOLN2, SH3BP5, TMEM108, RNF166, RAB11FIP2, POU2F2, CGGBP1, ADAP2, TSHZ3, EML4,
DNAJC16, EDA, AMOTL2, DNAJC21, LRATD2, TNMD, SLC19A3, TSHZ2, PLAA, ELAPOR1, TMEM41B, TCF7, ACVR1B, SRSF1, IDH2, HUWE1, PPP1R3A, AP3M1, PDE2A, CSTF3, SREK1, USP31, ERLIN1, ARID3B, CHODL,
CNTFR, NOVA1, ELAVL2, UHMK1, RASL11B, ANK2, GGACT, HNRNPF, CPEB1, GFPT2, SCARB2, CELSR2, DNMT1, RIC8B, SEMA3A, RRAGC, PFKFB3, TRIM66, QKI, MATR3, CYYR1, C5orf63, OLFM3, MLEC, AFF3,
PATJ, TNIP3, DEDD, TM9SF3, ADGRB1, CDK12, FAM120A, NCOA1, DHX15, EPHB3, AKT1, UBAP2L, LARGE1, TSHR, TMEM151A, CLEC3A, LOC100506422, PPM1B, NWD2, BCLAF1, CELF1, KL, SIRT3, SLC7A14, POLH,
DSE, RBFOX3, AFG3L2, TFAP2B, PIK3R1, INPPL1, CDKAL1, AHCTF1, RPH3AL, CNBP, DDHD1, RIMBP2, PAK2, RAB5C, ARIH2, PHACTR1, SLC25A53, UTP14C, SLC2A4RG, TENT4B, VTCN1, CNNM1, NTM, DLEU7, ZDHHC21,
CCDC30, SRD5A3, PTEN, PTBP2, ATAT1, KIAA1549L, SH2B2, CAMK2D, NEGR1, AEBP2, RNF169, DLG3, EIF4B, BAGE3, BAGE2, TAPT1, TANC2, ZNF706, SENP3, DCX, AGPS, BPTF, ZFAND3, BPNT2, PLAGL2,
TUBB2B, CD244, NIP7, MTCL2, TMEM170B, ELAVL1, ULK2, MAP3K1, KRT10-AS1, PLPP6, RAB14, OR51E1, ATXN10, CYP3A5, AAK1, UBE2D3, BAGE4, BAGE5, MYO16, RFX5, RAP2B, PDAP1, MTR, CFAP44, BTBD9,
FGF9, RLIG1, USH1G, ALDH1A2, CCND1, MEIS1, PALM2AKAP2, ZNF148, TOX4, PIGK, ARRDC3, TRIM56, WDR17, ATP6V1C2, PDCD6IP, NUFIP2, YTHDC1, CBX1, PDE1A, MTMR12, HS3ST4, LSAMP, WDR33, PPP2R2C, EPHA8,
NCKIPSD, PRCD, MRPS25, ARHGEF4, SEMA6A, RAB2A, PDK3, TSPAN3, ANKRD13B, KLRG1, LRRTM3, COX18, ZEB2, ATG7, MAVS, PPARA, JOSD1, C3orf70, CPT1A, CDC27, NRXN1, ZBTB11, GREM1, KPNA4, DTX1,
PLCB3, NLN, ENAH, CREBL2, AGK, DICER1, PTPN3, SLC5A3, GRK3, HNRNPA2B1, ZFX, NFAT5, SLC9A6, HTR2C, GPCPD1, ANK3, SOX1, PHF14, CEP350, SHROOM4, MCTP2, SYT11, FAM199X, BCL11A, THRB,
TFRC, CREB1, TGFBR3, SCN5A, ZEB1, TNPO1, FECH, EIF5, CLASP2, MTDH, OPA3, ADAM12, TRDMT1, SHANK2, SKI, UBE2R2, PARVA, CTDSP2, BACE1, CCND2, IRAK3, ANTXR2, BCAT1, ZFP14, RORA,
PIP4K2B, BAZ2A, HIPK2, LMLN, SLC24A2

Link: http://www.targetscan.org/cgi-bin/targetscan/vert_70/targetscan.cgi?mirg=hsa-miR-4709-3p
